# regulation of defecation (GO:2000292)

Organism: Caenorhabditis elegans
Source: WormEnrichr library GO Biological Process GeneRIF
Set type: genes linked to the term through PubMed papers that mention both

Genes (16):
bec-1, flr-1, flr-4, frh-1, gon-2, gtl-1, lin-12, mir-786, osm-11, pop-1, rab-3, rep-1, rho-1, sod-2, vav-1, vha-6
